Maxacalcitol
Homo sapiens, DSigDB

Evidence: PubChem bioassay activity

Targets (1):
- TDP1 (tyrosyl-DNA phosphodiesterase 1): Potency 14.9631 uM
